GO term: thyroid hormone transmembrane transporter activity
Species: Rattus norvegicus
Database: Gene Ontology annotations
Description: Enables the transfer of thyroid hormones from one side of a membrane to the other. Thyroid hormone are any of the compounds secreted by the thyroid gland, largely thyroxine and triiodothyronine.
Identifier: GO:0015349
Parent terms: is a secondary active transmembrane transporter activity
Aspect: molecular function
Evidence codes: IBA biological aspect of ancestor; IDA direct assay; IEA electronic annotation; IMP mutant phenotype; ISO sequence orthology; ISS sequence or structural similarity; TAS traceable author statement

Genes annotated directly (9):
- Slc16a10 (solute carrier family 16 member 10): enables, ISS; IEA; ISO
- Slco4a1 (solute carrier organic anion transporter family, member 4a1): enables, IDA PMID:11316767; IBA
- Slc17a4 (solute carrier family 17, member 4): enables, IEA; ISO
- Slc16a2 (solute carrier family 16 member 2): enables, IMP PMID:12871948; ISS; IBA; IEA; 1 more
- Slc7a8 (solute carrier family 7 member 8): enables, ISS; IEA; ISO
- Serpina7 (serpin family A member 7): enables, TAS PMID:7964287
- Slc7a5 (solute carrier family 7 member 5): enables, IEA; ISO
- Slco1a5 (solute carrier organic anion transporter family, member 1A5): enables, IDA PMID:9712861
- Slco1c1 (solute carrier organic anion transporter family, member 1c1): enables, ISS; ISO
